Organism: Bos taurus
Source: Gene Ontology annotations
Aspect: biological process
Evidence codes: IEA electronic annotation

Genes annotated directly (2):
- RAPSN (receptor associated protein of the synapse): involved in, IEA
- SYNGAP1 (synaptic Ras GTPase activating protein 1): involved in, IEA

Further genes annotated to more specific terms (5):
MPP2 SHANK1 PRICKLE1 CSMD2 DLG2

GO term: maintenance of postsynaptic specialization structure
A process which maintains the organization and the arrangement of proteins in the presynaptic specialization.
Identifier: GO:0098880
Parent terms: is a postsynaptic density organization; is a maintenance of synapse structure
Child terms with annotated genes: maintenance of postsynaptic density structure (5)
